GO term: protein K29-linked deubiquitination
Species: Danio rerio
Database: Gene Ontology annotations
Description: A protein deubiquitination process in which a K29-linked ubiquitin chain, i.e. a polymer of ubiquitin formed by linkages between lysine residues at position 29 of the ubiquitin monomers, is removed from a protein.
Identifier: GO:0035523
Synonyms: protein K29-linked deubiquitinylation; protein K29-linked deubiquitylation
Parent terms: is a protein deubiquitination
Aspect: biological process
Evidence codes: ISS sequence or structural similarity

Genes annotated directly (2):
- yod1 (YOD1 deubiquitinase): involved in, ISS
- zranb1b (zinc finger, RAN-binding domain containing 1b): involved in, ISS
